Organism: Xenopus tropicalis
Source: Xenbase phenotype annotations

Genes whose perturbation gives this phenotype (1):
- fzd2 (frizzled class receptor 2): morpholino injection PMID:17112317

Phenotype: abnormal heart
Abnormality of heart.
Identifier: XPO:0100013
Synonyms: abnormality of heart
